Disease: Peters plus syndrome
Species: Homo sapiens
Database: GenCC gene-disease validity submissions
Identifier: MONDO:0009856

Genes (1):
- B3GLCT (beta 3-glucosyltransferase): strong (autosomal recessive, Genomics England PanelApp); strong (autosomal recessive, Labcorp Genetics (formerly Invitae)) PMID:16909395 PMID:18199743; supportive (autosomal recessive, Orphanet) PMID:20301637; definitive (autosomal recessive, G2P) PMID:16909395 PMID:18199743; 2 more
